Organism: Homo sapiens
Source: Harmonizome dataset Pathway Commons Protein-Protein Interactions
Set type: interacting protein
Association: protein-protein associations from low-throughput or high-throughput protein-protein interaction data
Measurement: association by data aggregation

Genes (245):
KRT19, KRT18, YWHAZ, SYNCRIP, TUBA1B, HSP90AA1, TMX1, PHGDH, SLC3A2, CNDP2, HSP90B1, YWHAE, VCL, GOT1, MTHFD1, UBE2L3, RPS11, KRT77, PRDX6, RTCB, DYNC1H1, FIS1, FOXM1, ATIC, HYOU1,
PUS1, HAUS7, G6PD, ARHGAP1, HSPA9, MTHFD2, IQGAP1, ACLY, RPS7, AP3D1, ACO2, RPS2, ANXA2, PDIA3, RPS19, PKLR, SYNE1, KPNB1, VPS45, CTTN, DAGLB, GANAB, ATP2A2, SHMT2, AARS1,
YWHAB, ANP32A, NUMA1, ACTC1, PRPF8, TUBB3, HSPA5, P4HB, TNPO2, NACA, PCBP1, YBX1, ETFA, DCPH1, PABPC1, EIF4G3, PGM2, CFL1, PFKL, NME2, ACTN1, VCP, UBC, PKM, RPL31,
COPG1, JUP, MOGS, PYGB, FKBP1A, IDH1, CDK5, TMED10, CS, ECPAS, BZW1, IDH2, ABAT, CDC73, SPTAN1, HDHD5, TUBB4B, XPO5, APEX1, IFIT2, TAGLN2, HUWE1, TUBB, CHUK, IPO7,
CLIC1, TPI1, NSDHL, TUBB2A, DNM1L, COPS5, SEC23A, CAD, SARS1, PLCB3, PRDX2, GTF3C4, HEBP2, ABCF1, PRKDC, POGLUT1, HSPE1, FERMT2, DSP, HSP90AB1, OPA1, FLNA, COPA, DTD1, ARF1,
RAP2C, PRDX1, TUBA3C, HSPH1, LDHA, GPI, MYH10, XRCC5, ACAD9, KRT10, ESYT1, TIMM44, CCT7, OTUB1, PRXL2A, AHNAK, RPLP0, NIF3L1, MARK2, NME1, EZR, PGK1, CDK2, RPS25, ALDOC,
SSBP1, PSMA7, EEF2, TKT, HNRNPA2B1, HADHA, ACTB, RAN, PCK2, NHERF1, CLTC, OXSR1, ATP5F1B, NPM1, CAND1, SIN3A, TUBA1A, PSMC6, RPS10, PSMD2, SF3B1, NAPA, GSN, PISD, RAB1A,
PAPOLG, CLTCL1, NPEPPS, PFKP, CUL3, GAPDH, EEF1G, FASN, TXN, PDIA4, MED14, TRIM28, KYNU, DHX9, HSPA1B, PPP2R2D, HSPA8, RECQL5, HNRNPK, ACAA1, PSMC1, RAB7A, INPP4B, ZNFX1, HSPB1,
WDR1, XRCC6, ASNS, CSE1L, EIF4A1, ANP32B, PSMA5, TRAP1, YBX3, RACK1, EEF1A2, RUVBL1, ENO1, UGDH, RPS16, TUBB1, HSPD1, RPS14, GARS1, RPS24, CTSD, RAB10, HADHB, PFN1, CENPT,
ARPC4, EEF1A1, ALDOA, MCM5, RPL18, ACTN4, PSMD6, TPM1, PRDX3, FLNB, PRKAR2A, TBC1D17, KRT8, SEC22B, MDH2, PSMB2, TUBA1C, DDX3X, MYH9, TRIM25

Gene set: DHX29
DEAH (Asp-Glu-Ala-His) box polypeptide 29.  (NCBI Entrez Gene Database, 54505)
Link: http://www.ncbi.nlm.nih.gov/gene/54505
